adenylate cyclase-inhibiting G protein-coupled receptor signaling pathway
Rattus norvegicus, Gene Ontology annotations

A G protein-coupled receptor signaling pathway in which the signal is transmitted via the inhibition of adenylyl cyclase activity and a subsequent decrease in the intracellular concentration of cyclic AMP (cAMP).

Identifier: GO:0007193
Synonyms: adenylate cyclase-inhibiting GPCR signaling pathway; G protein signaling, adenylate cyclase inhibiting pathway; G protein signaling, adenylyl cyclase inhibiting pathway; G protein signalling, adenylate cyclase inhibiting pathway; G protein signalling, adenylyl cyclase inhibiting pathway; G-protein signaling, adenylate cyclase inhibiting pathway
Parent terms: is a adenylate cyclase-modulating G protein-coupled receptor signaling pathway
Child terms with annotated genes: adenylate cyclase-inhibiting dopamine receptor signaling pathway (7); adenylate cyclase-inhibiting G protein-coupled glutamate receptor signaling pathway (9); adenylate cyclase-inhibiting G protein-coupled acetylcholine receptor signaling pathway (8); adenylate cyclase-inhibiting serotonin receptor signaling pathway (9); adenylate cyclase-inhibiting opioid receptor signaling pathway (2); adenylate cyclase-inhibiting adrenergic receptor signaling pathway (4)
Aspect: biological process
Evidence codes: IBA biological aspect of ancestor; IDA direct assay; IEA electronic annotation; IGI genetic interaction; IMP mutant phenotype; ISO sequence orthology; ISS sequence or structural similarity

Genes annotated directly (29):
- Adora1 (adenosine A1 receptor): involved in, IMP PMID:16286581
- Adora3 (adenosine A3 receptor): involved in, ISS; IEA; ISO
- Adrb3 (adrenoceptor beta 3): involved in, IDA PMID:10207024; IEA; ISO
- Aplnr (apelin receptor): involved in, IMP PMID:11359874; ISS; IEA; ISO
- Casr (calcium-sensing receptor): involved in, IDA PMID:22192592; IEA; ISO
- Cort (cortistatin): involved in, IBA; ISO
- Ffar3 (free fatty acid receptor 3): acts upstream of or within, ISO | involved in, ISS; ISO
- Fpr2 (formyl peptide receptor 2): involved in, IGI with UniProtKB:P05067-PRO_0000000092 (occurs in microglial cell; occurs in astrocyte) PMID:18723082; ISO
- Gabbr1 (gamma-aminobutyric acid type B receptor subunit 1): involved in, IDA PMID:15147298; ISS; IEA; ISO
- Gabbr2 (gamma-aminobutyric acid type B receptor subunit 2): involved in, IDA PMID:15147298; IEA; ISO
- Gnai2 (G protein subunit alpha i2): acts upstream of or within, ISO | involved in, IBA
- Gnaz (G protein subunit alpha z): involved in, IMP PMID:16157560
- Gpr146 (G protein-coupled receptor 146): involved in, IBA; IEA; ISO
- Gpr176 (G protein-coupled receptor 176): acts upstream of or within, ISO | involved in, IBA
- Gpr37 (G protein-coupled receptor 37): involved in, IBA; IEA; ISO
- Gpr37l1 (G protein-coupled receptor 37-like 1): involved in, IBA; ISO
- Insl3 (insulin-like 3): involved in, IDA PMID:15123806; IBA
- Lpar1 (lysophosphatidic acid receptor 1): involved in, ISS; IEA; ISO
- Marco (macrophage receptor with collagenous structure): involved in, IDA (occurs in astrocyte; occurs in microglial cell) PMID:20141570
- Npr3 (natriuretic peptide receptor 3): involved in, IMP PMID:12676657
- Npy2r (neuropeptide Y receptor Y2): acts upstream of or within, ISO | involved in, IEA; ISO
- Oprm1 (opioid receptor, mu 1): acts upstream of or within, ISO | involved in, IDA PMID:11779147; ISS; ISO
- P2ry1 (purinergic receptor P2Y1): involved in, IDA PMID:11390975
- Palm (paralemmin): acts upstream of or within, ISO | involved in, IBA
- Psap (prosaposin): involved in, IBA; ISO
- Psapl1 (prosaposin-like 1): involved in, IBA; IEA
- Rxfp2 (relaxin family peptide receptor 2): involved in, IDA PMID:15123806
- S1pr1 (sphingosine-1-phosphate receptor 1): acts upstream of or within, ISO | involved in, IMP PMID:9765227
- Sstr5 (somatostatin receptor 5): involved in, IDA PMID:1362243

Genes annotated directly: involved in, IEA; ISO (7):
Akap12, Adgrg3, Adra2b, Hcar1, Mchr1, Opn3, Npy

Genes annotated directly: involved in, ISO (23):
Adgrg6, Adra2a, Akap5, App, C3ar1, C5ar1, Chrm2, Drd4, Gnai1, Gnao1, Gpr35, Grm7, Grm8, Hrh4, Htr1b, Mrgprx2, Mtnr1a, Nmur1, Nmur2, Npy1r, Pde2a, Prkaca, Ptger4

Genes annotated directly: acts upstream of or within, ISO (8):
Edn1, Ednra, Fshr, Oprd1, Ptgdr2, Ric8a, S1pr3, Sstr2

Genes annotated directly: involved in, ISS; ISO (12):
- Cxcr4 (C-X-C motif chemokine receptor 4)
- Gnai3 (G protein subunit alpha i3)
- Htr1d (5-hydroxytryptamine receptor 1D)
- Htr1f (5-hydroxytryptamine receptor 1F)
- Mrgprd (MAS related GPR family member D)
- Mrgprx1 (MAS related GPR family member X1)
- Opn4 (opsin 4)
- Oprl1 (opioid related nociceptin receptor 1)
- Oxtr (oxytocin receptor)
- P2ry12 (purinergic receptor P2Y12)
- Smo (smoothened, frizzled class receptor)
- Taar1 (trace-amine-associated receptor 1)

Complexes and other annotated entities (1):
- GABA-B receptor complex: involved in, IDA PMID:15147298

Further genes annotated to more specific terms (23):
Adcy5, Adra2c, Adrb2, Chrm1, Chrm3, Chrm4, Chrm5, Drd2, Drd3, Flna, Grik3, Grm1, Grm2, Grm3, Grm4, Grm5, Grm6, Hrh3, Htr1a, Htr4, Htr5a, Htr5b, Oprk1
